NCOA3 (nuclear receptor coactivator 3)
Homo sapiens, ChEA3, ARCHS4 co-expression library

Content: the 300 genes whose expression follows the factor's most closely across public RNA-seq samples

Co-expressed genes (300):
TRIM37, USP32, RPS6KB1, ZNF217, CSDE1, BCAS3, PSMD6, BRIP1, SPTSSB, APPBP2, SULF2, SLC39A6, KRT8, GATA3, TMEM64, HEATR6, SMARCD2, CLTC, HIPK1, GFRA1, GRHL2, MED13, CDH1, SYTL2, NRAS,
KRT80, TRIM33, TBC1D9, KRT18, SACK1B, CACNG4, VMP1, SEMA3C, FOXA1, BMP7, GREB1, ESRP2, ESR1, EEIG2, N4BP3, IRS1, MLPH, CERS2, LLGL2, CELSR2, G6PD, PREX1, MYO5C, SLC25A24, PIEZO1,
XBP1, ADAMTS19, GSE1, AKT1, CYB561, PRMT6, UBR5, TANC2, EEF1A2, TRPM7, INPP4B, STARD10, PARD6B, IGSF3, PPM1D, FAM120A, SLC38A1, SLC9A2, EIF4B, SLC7A2, RAD23B, TFAP2C, TLK2, NMD3, EEIG1,
SEC16A, SP1, ZNF512B, MED13L, THOC7, SH3GLB2, APH1A, BCL9L, SPDEF, SACK1H, ERBB3, RBBP8NL, KRT19, CPT1A, DSCAM, UBE2Z, EMP2, KDM2A, CDC42BPG, ERMP1, TRIM25, AP1G1, PAK2, ESRP1, PLEKHF2,
NOP9, BCL2, PTBP3, PTPRK, VANGL1, HSPB1, VAPB, TRRAP, SMG1, ZDHHC20, SEMA4C, FAM91A1, ENSA, DCLRE1B, CACNA1H, CHD6, EPN3, BLTP2, PCNX3, IQANK1, ARFGEF2, HUWE1, CCDC47, WWP1, PPP1R3D,
ANXA9, NSD1, ADAR, SSH3, MREG, TET3, ATAD2, NBN, UGDH, GTF2I, ZBTB42, DDX42, RXRA, ZC3H11A, NPEPL1, TPD52L1, ABCA12, TMOD3, CUX1, HACD2, SYTL5, INPPL1, ATXN1L, PIP5K1A, PLCG1,
KHNYN, DCPH1, TATDN2P3, SMIM14, IQGAP1, SF3B3, CDYL2, CRYBG1, INTS2, GID8, DOK7, RARG, DICER1, AP1S1, SPOPL, BIRC6, ADIPOR2, BRWD1, ELK4, FREM2, FTSJ3, AVL9, PPP1R15B, LPCAT1, CALCR,
JADE2, NUP210, ANKRD50, MYOF, ZDHHC7, NUFIP2, TASOR2, HOXC13, RASA1, KLHL36, TRPS1, USP7, ULK1, PTPN1, LNPEP, LRATD2, ANKRD52, EPHB4, MAP3K1, VAV2, GNA13, OSGIN2, PACS1, EPPK1, TATDN2,
ZNF687, MAPK6, TMEM150C, FKBP4, TMEM164, KCTD3, PTPA, CNNM4, CDC50B, SMCR8, NET1, SMG7, TRIP12, NHSL3, AP1M2, ARHGAP35, CLDN3, GPD1L, OAS3, TTC39A, INHBB, LSM14B, RNF169, NELFCD, NHERF1,
DHX40, CENPB, DLG5, STAT1, TBL1X, PURB, AARS1, LRBA, ATMIN, BCL2L11, SLC22A5, MSX2, NBPF1, TOP1, ADGRG6, DYNLL2, PDS5A, MAZ, TAOK2, HID1, HECTD1, ATXN7, GRAMD4P8, HELZ2, DIDO1,
EIF3C, CHD8, XPOT, STC2, ATP9A, JPT2, PFDN4, GCN1, INTS6, ISY1-RAB43, PPP4R3A, MAL2, MBNL3, PIAS3, GPD2, ZMYND11, RPRD2, DDX6, BMF, CD22, CELSR1, DNAJC13, SMG8, SETDB1, FZD6,
UBE3C, PABPC1, IPO4, EIF4G1, ACTR2, CCDC6, GNB2, KMT2C, CREBZF, TRAPPC10, SH3BP5, ALDH3B2, RTN4RL1, SREBF1, PCYT1A, LARP1, ELF4, TUBD1, MTMR4, CDC42BPB, ESYT2, CPNE3, CMTR1, TBC1D9B, AP4E1
